Organism: Homo sapiens
Source: Human Reference Atlas ASCT+B tables
Organ: urethra female

Gene markers (3):
CCN2, PDGFRA, SERPINE2

Cell type: Interstitial fibroblast of proximal circular smooth muscle, urethra female
Located in: urethra smooth muscle layer
